# WP450 IL 2 Signaling pathway

Organism: Mus musculus
Source: miEAA, miRWalk Pathways mature

microRNAs (58):
- mmu-let-7b-5p
- mmu-mir-100
- mmu-miR-101a-3p
- mmu-miR-103-3p
- mmu-miR-106a-5p
- mmu-miR-106b-5p
- mmu-miR-124-3p
- mmu-miR-126a-3p
- mmu-miR-134-5p
- mmu-miR-136-5p
- mmu-miR-141-3p
- mmu-miR-142a-3p
- mmu-miR-145a-5p
- mmu-miR-146a-5p
- mmu-miR-149-5p
- mmu-miR-155-5p
- mmu-miR-15a-5p
- mmu-miR-16-5p
- mmu-miR-17-5p
- mmu-miR-181a-1-3p
- mmu-miR-181a-5p
- mmu-miR-190a-5p
- mmu-miR-195a-5p
- mmu-miR-19b-3p
- mmu-miR-200b-3p
- mmu-miR-200c-3p
- mmu-miR-20a-5p
- mmu-miR-210-3p
- mmu-miR-216a-5p
- mmu-miR-223-3p
- mmu-miR-26a-5p
- mmu-miR-297a-5p
- mmu-mir-29a
- mmu-miR-301b-3p
- mmu-miR-30e-5p
- mmu-miR-320-3p
- mmu-miR-324-3p
- mmu-miR-326-3p
- mmu-miR-340-5p
- mmu-miR-34a-5p
- mmu-miR-34c-5p
- mmu-miR-362-5p
- mmu-miR-375-3p
- mmu-miR-425-5p
- mmu-miR-433-3p
- mmu-miR-449a-5p
- mmu-miR-466h-5p
- mmu-mir-483
- mmu-miR-483-5p
- mmu-miR-497a-5p
- mmu-miR-503-5p
- mmu-miR-541-5p
- mmu-miR-709
- mmu-miR-758-3p
- mmu-miR-7b-5p
- mmu-miR-9-5p
- mmu-miR-93-5p
- mmu-miR-96-5p
